GOBP_CANONICAL_WNT_SIGNALING_PATHWAY
Homo sapiens, MSigDB 2026.2.Hs, GO biological process

canonical Wnt signaling pathway

Exact source: GO:0060070

Members (305):
WNT16, TNKS, ATP6AP2, SFRP1, WNT7A, BAMBI, DKK1, CSNK1E, PSEN1, JUP, POU5F1, WNT2, GSK3A, EDN1, WNT8B, CCNYL2, MIR29C, CTNNB1, IGFBP6, STK3, RBMS3, CHD8, WLS, GPC5, SDHAF2,
NKD2, TGFB1, WNT8A, AXIN1, ILK, SNAI2, NEK4, SMAD7, TMEM170B, PTK7, LRP6, KLF4, RSPO4, SOX13, CTNNBIP1, LEF1, DAB2IP, DACT3, LRP4, TCF7L1, WNK1, TMEM196, FZD10, DACT1, ZNRF3,
CCNYL1B, FERMT1, PIN1, FRMD8, OTUD5, WNT6, FZD8, NOTUM, PPM1B, TLE5, NOG, SMAD3, ADGRA2, SEMA5A, TCF7, SFRP2, CDH3, TLE2, RARG, STK11, BMAL1, TNKS2, USP47, MIR498, APP,
BIRC8, JADE1, EGF, FGFR2, FOXD1, HHEX, USP34, LRRK2, FZD2, PPP2CA, MIR29B1, FZD3, TLE4, LINC00941, FOLR1, DAPK3, XIAP, DKK2, JRK, PFDN5, DDIT3, EGR1, RNF14, LGR6, USP46,
NPPA, PTPRU, UBAC2, MIR19B1, MAD2L2, AMER2, SIAH2, MIR145, WNT3A, TMEM198, FRMD8P1, MIR199A1, LIMD1, RECK, CSNK1G1, TPBGL, VPS35, KCTD1, TLE7, MIR346, LYPD6, INVS, CSNK1G2, MEST, HECW1,
ZRANB1, KANK1, NKX2-5, MIR212, BCL9L, TMEM9, NKD1, CSNK1G3, FZD7, DRAXIN, TBX18, TPBG, CCAR2, IGFBP1, DIXDC1, RNF220, EGFR, SOX10, GSK3B, TLE6, AMER3, PTPRO, APC, FZD4, LGR4,
WNT11, MDK, TCF7L2, EDNRB, LRRK1, FRAT1, PYGO2, FZD6, VCP, MESP1, BICC1, SOX4, RSPO3, TMEM88, NR4A2, EP300, DVL3, RNF146, COL1A1, GREM1, WNT5B, TLE1, WDR48, PRKN, SHISA6,
LATS2, GNAQ, AMER1, NHERF1, SCEL, NPHP3, TBL1X, PPM1N, WNT10B, AXIN2, TLE3, PRDM15, RPS12, SOX17, MIR1-1, WNT5A, CSNK1A1, PPP2R3A, MIR203A, GSKIP, CTNND2, FAM53B, MIR26A1, CCNYL1, RSPO1,
FZD5, CAPRIN2, PRICKLE1, ADNP, FZD9, APC2, SOX9, SCYL2, TRPM4, NRBP2, CAV1, IGFBP2, IGFBP4, BCL9, ZEB2, SMURF2, OTULIN, LZTS2, GID8, MCC, NRARP, LGR5, BMP2, DDX3X, GATA3,
RUVBL2, DAB2, LMBR1L, NPHP4, WNK2, MIR183, SOST, CDK14, FRZB, CDON, DVL2, UBE2B, KREMEN1, SMAD4, HDAC1, SFRP5, EMD, ZNF703, GPC3, DAAM2, DKKL1, CCNY, PPM1A, WNT2B, SFRP4,
USP8, RSPO2, RAB5A, PLEKHA4, PYGO1, ZBED3, CSNK1A1L, STK4, CYLD, PPP1CA, CCDC88C, WNT3, NRBP1, WNT9B, DVL1, EDNRA, NFKB1, WWTR1, DKK3, BTRC, WNT9A, SOX2, FZD1, SIAH1, SBNO1,
WDR20, WNT7B, DKK4, TMEM131L, CSNK1D, WNT1, MIR1260B, SPIN4, WNT10A, WNT4, DISC1, LRP5, FUZ, TBL1XR1, APOE, MIR501, TMEM278, MIR665, WNK3, RUVBL1, TMEM64, GLI1, SNAI1, GLI3, UBR5,
RBX1, MLLT3, AMFR, LATS1, RYK
